# RBFOX2 (RNA binding fox-1 homolog 2) (part 2 of 6)

Organism: Homo sapiens
Source: GTRD 20.06
Method: at least one ChIP-seq meta-cluster of the factor in the promoter, -1000 to +100 bp from the transcription start site

Bound genes, continued:
PITX1-AS1, TMEM138, PRDM10, SSR2, PCSK9, PRTG, EPRS1, MOCS2-DT, NOD1, TBX3, MRNIP, CRYZL1, TMUB1, ZDHHC21, SOSTDC1, MTRF1L, GANAB, SMIM13, RPL7A, TRABD, AC079949.1, ENSG00000279611, PPM1M, AC135048.2, ANKRD42-DT,
RBAK, FZD3, ZNF592, ENSG00000282988, ATP5MFP1, DISP2, GPBP1, ENSG00000233966, ACVR1C, TMEM127, RUVBL1-AS1, STPG1, ETS1, TP53BP2, GNPDA2, RAB14, B3GALNT2, VTRNA1-3, SPEF2, ZNF362, AC132217.1, MKNK1, HNRNPUL2, CAMK1, ZBTB18,
SEC23IP, AC112219.2, RNA5SP89, AC019349.1, LOC124900306, INO80C, PUS10, ZNF589, PSD, ENSG00000215067, PCLAF, GTPBP1, MIR455, ARFGAP1, AP001437.1, COSMOC, HSPA2-AS1, ANKRD44, EXO1, LINC00853, NUP85, ENSG00000269961, MED28, TRPV3, UBE2Q2P7,
ENTPD5, ENSG00000251396, PAM16, DPM2, NOAZFP, PRSS53, SUGT1P4-STRA6LP-CCDC180, SLC16A9, ADAMTSL5, KCNA2, AC022509.3, ENSG00000214826, ARF1, TNFSF10, CXCL16, ENSG00000280087, PLIN4, TCOF1, RGS9, RPRD2, NUDT22, MAP4K3-DT, TALDO1, TRIT1, CRPPA,
AARSD1, MIR647, PPWD1, TBC1D9B, ACTR5, PALB2, CDK3, CEBPZOS, DIAPH1, ZNF765, ZBTB39, AC002128.1, RASGRP3, RP9, SNORD88A, ENSG00000275613, SNORA80B, NLGN4Y, APOL1, AL008635.1, NDUFV1-DT, RSPH1, MMACHC, MFSD2B, DHTKD1,
LONRF1, LINC02642, CPEB3, MIR6858, DNAJA1, ENSG00000258466, LUZP1, PLSCR3, ENSG00000275395, METTL6, EMID1, PRKY, RXRB, LOC101928965, MARS2, TRIP4, ENSG00000259363, ENSG00000226085, POLR2C, ENSG00000248290, RNGTT, RXRA, MATR3, ENSG00000230658, ANO8,
USP6NL, SIRAL2, SPIRE2, KHDC4, ENSG00000259595, TOPORS, LOC101929270, MGAT4A, FOXJ3, SOS2, PBDC1, MGME1, ZNF32, SNORD83B, ENSG00000274114, TNKS2, SCAI, snoZ196, MED15P9, AL138831.2, APOC1, ENSG00000241043, ENSG00000250349, LINC00870, FAM20A,
TTC27, GPC2, AL645608.1, ZBTB7B, FOS, RBM12B-DT, FANCB, ALDH3B1, TAMALIN, H3-3B, ENSG00000264148, LIME1, C11orf21, ABCF1, HSPA1L, ENSG00000216775, WWP1, SINHCAF, CYFIP2, C17orf75, MARCHF6, SMPD4BP, ANG, ENSG00000255730, ENSG00000283108,
SPI1, ENSG00000272894, ATAD3B, OSTM1, ARHGAP22, ENSG00000218226, DNAI1, SYCE1L, LRRCC1, AFTPH, PET117, ARMC3, TOP1, NPM3, HDHD3, GABPB2, LIN28B, TMEM50B, GOT1-DT, GMNN, LINC00910, RPS5, POLDIP3, SLC25A21-AS1, SPINT2,
ENSG00000255318, LRRC43, LRRC73, SRFBP1, MAGOH, NMRK1, GPSM2, CTNNA1-AS1, SYNGR2, SNRPA, LOXL1, PEG3, ENSG00000223559, RBM12B, ENSG00000258186, REL-DT, GLCCI1, FRS3, CPAMD8, CIMAP3, NDUFB8, PTTG1, CARMIL3, LOC105370792, ENSG00000266364,
THUMPD2, WDTC1, BMF, MRPS18A, SH3PXD2A, DNAJC27-AS1, LINC01347, P4HA1, PSCA, AL080276.2, PNISR, RNA5SP283, LIF-AS2, EXO5, AC131934.1, ZNF669, FUOM, CUL7, ADAMTS3, IKBKG, SYN3, SDAD1, RPS6KB1, DICER1, TSTD1,
NAGA, ANKRD31, RECQL4, LOC124900291, GPR85, MIR4492, PTPDC1, SEC14L1, MOB4, LHB, JMJD7-PLA2G4B, DRAM2, NPM2, MYO7A, C9orf163, IMPDH2, UFD1-AS1, MORC1, ZNF253, AC118755.2, ENSG00000255663, HOXC9, TTLL1, KDM5C, ZNF395,
RPL23AP5, TCEA3, GALT, NAV1, DENR, PBRM1, ABAT, MIR3199-2, NR1I2, ENSG00000258982, ZNF548, TMEM242, PRRT4, CR1L, ENSG00000234509, SLC30A9, MATCAP1, ENSG00000270761, NSD1, BDH1, CREBZF, MCF2L2P1, DCAKD, RBMX, RRN3,
LRRC3, DNAAF5, SLCO4A1, DDI2, LILRB1, DDX6, OTULIN, MYD88, C8G, PLK2, MEX3D, ENSG00000238290, DCDC2, EPHX1, AC016700.3, AVPR1B, ZNF286A, ARHGEF7, ZNF639, BRPF1, ZNF300P1, SLC16A8, DLL4, JOSD2, RNU6-826P,
SLC7A8, GM2A, CKS2, EXOC3, ZBTB12, STX10, ZNF613, ENSG00000257818, UPF3A, NAMPT, RNA5SP203, CDC25A, LOC105370777, LRRC49, MIRLET7A1HG, MYBPC2, ENSG00000228998, NQO1, RIC1, KIF13A, TOLLIP, MTNAP1, MXI1, ENSG00000267592, ENSG00000274721,
RPAIN, SNORA48, VPS26B, HSD17B1-AS1, SPECC1, UBA6-DT, GID8, ZPR1, NUFIP1, TGFB1, AC243571.2, FZD4, GORAB-AS1, INAVA, SLF2, SPPL3, HMGN1P32, VTA1, GGCX, ZNF429, VAMP7, KANTR, FAM32A, BCRP8, RNVU1-2A,
DENND6A-DT, METAP1, LRRC27, KAT2B, ZBTB14, ZNF668, ATP11A, DNAJB9, GPATCH11, MIR4326, UBE4A, ENSG00000280247, LINC01833, SYNE4, AL160313.1, AP1G2, AC243547.2, ZNF692-DT, MAP3K2, ENSG00000255835, TRUB2, LOC100288637, LOC124903667, TP53I13, CFAP298,
NEURL4, AC022144.1, AC092069.1, GNAI1, ISCU, CHAMP1, YWHAH, FER, CBX3P2, DCTD, TCEA1, NOL11, CSTF2, ENSG00000253395, LOC100130548, AC023347.1, TMCC1-DT, MIR3124, ENSG00000234690, DTX4, RNA5SP242, ZNF674-AS1, RTEL1-TNFRSF6B, EVA1A, KPNA5,
PEX19, EHBP1, GSDMA, WDR31, B3GNT8, AC026691.1, BCL2L2-PABPN1, STAT6, SNUPN, INPP5K, ENSG00000272523, CYP21A1P, AC001226.1, IL17RE, TMEM139, BRD2, LINC01694, AC027243.2, ENSG00000254929, SLC2A6, SKA1, USP7, LCLAT1, ENSG00000283321, DYRK1A,
DST, GTF2H2C, NLRP6, SNX19, XPO4, ZNF444, TNS2, AP000640.1, CAMKK1, CARD11, ANAPC1, SOX9, LARP6, EMC1-AS1, SLC20A1, SRPK1, SLC38A2, TRAPPC9, C1GALT1, RPL39L, ENSG00000229237, ALYREF, NR1H3, DDX27, ENSG00000231031,
MSTO1, RER1, HRC, COPE, TEAD4, PGBD1, NDUFA5, MAST2, TLCD3B, FILIP1L, NHLH1, AL583722.1, ETV1, CDC42BPG, ENSG00000280904, EFL1, MIR648, CYP3A43, CEP63, ENSG00000248215, LSMEM2, ENSG00000273341, ANTXR2, TBC1D2B, SLC25A33,
PSMD8, FURIN, REPS1, ENSG00000233246, ZNF222, PLXNB2, ENSG00000255254, TSPAN33, B4GALT1-AS1, PHF7, POMT1, LINC02210-CRHR1, LINC02981, MRPL57, ENSG00000227438, AC021242.3, ENSG00000271538, NDUFAF1, SERTAD2, ARL1, DNMT3A, ARMCX6, MIR3153, CCNYL1, ADGRL1-AS1,
ILF3-DT, CARF, PDCL3, CASP7, CCDC88B, RAB23, ZNF34, PEX3, RNASEH2B, HERC2P2, EIF4EBP1, AC005837.4, ENSG00000225422, RAB11B-AS1, CORO1C, CRACDL, AC084024.3, TGS1, CHST8, MIR3651, ANKAR, IRF9, SPACA6-AS1, TBX6, MAL2,
A2M-AS1, MAEA, ZNF85, KRT15, HEG1, CNOT4, MKLN1-AS, LUCAT1, FRG1-DT, PABPC4L, GADD45GIP1, ENSG00000215158, ELMOD3, RPL17-C18orf32, MET, TBC1D17, SNORA1, ECI2-DT, AL031848.1, ENSG00000278041, OAZ2, LOC124906712, NIPA2, LINC00921, ENSG00000259003,
BTG2-DT, NBAS, SHH, ENSG00000230289, AC010618.2, GJA3, AC145423.2, TSC22D2, MIR4645, ATG4D, ENSG00000253390, ENSG00000228175, SIPA1L3, PGAP4, SERINC5, ATG13, PIN1, FGD5P1, ELP2, AP4B1, ENSG00000257126, PCNX1, INSIG1-DT, RMND5B, VPS13B-DT,
NEDD8-MDP1, ATAD2B, RPL21P43, LYPLAL1-DT, ZMIZ1-AS1, ZBTB41, FAM167A, ENSG00000272679, ACAP1, LINC00659, AC069287.3, RNU4ATAC18P, STX16-NPEPL1, ENSG00000272869, ZNF33B, ENSG00000260992, ATP6V0A2, PRELID2, CHD3, ENSG00000225813, PRDX2, LINC00106, NHLRC2, HCN3, ZNF785,
AC099508.1, ENSG00000260148, EFNA4, ENSG00000259498, ENSG00000226819, ACTL8, IP6K1, AC112220.2, GAD1, ENSG00000226553, ASRGL1, TRIM4, ZNF414, SAT2, ZNF177, TESK2, ENSG00000258881, SART3, AC012615.4, ADAMTS7P4, CCL20, WBP1, PRKRIP1, ZBED8L, PRADC1,
MAP2K5-DT, RPL23AP82, TBCB, ENSG00000262481, LEMD2, IFRD2, CETN2, MGAT2, PLEKHA7, P2RY6, THAP7-AS1, CPE, ZNF664, PSMB9, CLIC4, DDB2, AL139287.1, PRH1, MAP1LC3A, SLC35G1, PROSER2, CYTH2, MAN1A1, RANBP10, ID1,
AGAP1, ENSG00000246889, EOLA1-DT, RBPMS, AC132872.2, E2F3, ENSG00000213160, ENSG00000258404, TMEM185A, PHYHD1, STAT1, AL139035.1, IRF7, RPL31, BTF3L4, ENSG00000217862, PSMB8, ZNF146, CCNT1, MRE11, POMP, ANKRD26, CCAR1, CES2, COG1,
TAPT1-AS1, RNF114, LOC105369728, MIR3646, TCTA, CLN8-AS1, RPL23AP8, LINC01780, SSTR5, PGGT1B, UGGT2, CD151, DEPDC5, ITPKA, ENSG00000258569, TGM5, SRSF3, GRK4, AL355581.1, ENSG00000259251, CCR5, ST6GALNAC4, TIMM44, ENSG00000226074, PSMD3,
SLC39A9, MTFR1, ENSG00000279114, SBDS, ZNF433-AS1, WSB2, SCARNA4, TERB1, XPA, AC055811.3, BCCIP, ENSG00000268266, ZNF431, TSN, S100A2, PPL, DNM1L, PARP2, DNAJC21, MRPS30-DT, LAMTOR4, EPDR1, DERL1, SH2B1, ADSS2,
ZNRF1, PRMT5-DT, STRN, AC009065.1, ENSG00000260282, AC009088.3, CCDC15, RBM26-AS1, SPMIP1, AGK, CRLS1, SLC33A1, ZBTB24, H2BC18, JKAMP, TUBGCP4, ENSG00000258677, PHETA1, NUP62, ZNF764, ABHD13, ENSG00000231770, COIL, USP35, CASP8,
DAP3, CHKB-CPT1B, PRRT2, ZNF430, SFTA2, PTK2B, FRAT2, FAM86FP, AL049796.1, UBR5, FBXL15, CCM2, PPP1R14D, TMEM217, CIAO2A, LAT2, RPGR, ENSG00000224616, SERTAD3, LCK, ARAF, SLC27A3, OGFOD3, ATP5MK, RUNDC3B,
MYSM1, CDIPT, AL158211.3, BTNL9, APC, ALG11, ENSG00000279940, HDAC2, ENSG00000280440, ZYG11B, STT3A, RPL38, TRPM6, LNCOC1, AGL, CCDC88A, CNNM3, TIMELESS, ACVR1, IGF2BP3, FAM178B, AGO3, MCM6, ZNF385C, ENSG00000260774,
ENSG00000176043, OARD1, ANKRD53, AIG1, AC005921.2, MCUR1, PIAS4, MROH1, ASPHD1, ENSG00000283485, PFDN1, KMO, AP4E1, ZNF302, RNF25, KDSR-DT, ZNF205, PSME1, AP003419.3, NSMCE2, LOC105377329, E2F5, ANKRD63, ENSG00000234713, VPS37C,
HELQ, PALMD, ZNF106, RNU6-450P, FERMT1, SLC38A1, EIF6, NQO2, ZFYVE28, TM7SF3, ZNF407-AS1, ADPRM, PPP1R13B-DT, SLC7A5P1, SYNE2, ASNSD1, ENSG00000064489, TRPA1, LOC124900339, FUBP3, POU2AF1, MAN2B1, IGDCC4, U2SURP, AL110292.1,
ALG8, SASS6, SNRPF-DT, KIAA0513, AC022098.4, INTS6L-AS1, IRF5, LOC105369885, RNPS1, ENSG00000223725, CCNJ, NAGS, ARHGEF26-AS1, SLC2A1-DT, LNPEP, NCAPG, TSSK4, HLF, MGP, MICOS13, PACS2, DVL2, DEXI, ACAT2, FAM219B,
OXR1, ARL2-SNX15, SYNJ2BP, TMA7, TAPBPL, ZC3H18, RNU6-992P, VAPA, ENSG00000267334, B3GLCT, SNORA15, ATF7-NPFF, ENSG00000239969, CDT1, PXK, OXSR1, ZNF114, TXN, NRDE2, PLA2G4E-AS1, ZFAND1, SYNGR4, CFAP20DC, SELENOH, SMAD6,
CHCHD7, ENSG00000227766, SPCS3, DSTN, ZNF581, SACK1A-AS1, TMEM216, CEP19, IL27RA, ECE1-AS1, MINK1, AL031432.3, BMP4, CNN3, COG3, MT1E, RAB22A, LDAH, SLC34A2, RELCH, SLC9A5, PHF12, AC114956.1, PPP2R5A, PON2,
JADE3, IL7, DPP8, PLCG1-AS1, MSANTD2-AS1, SUFU, ENSG00000236519, ENSG00000280303, LOC105370941, ITPR2, MR1, AC103724.3, CALCRL, TREX2, BANF1, TARBP2, RPS24, TOMM40L, MYCL-AS1, PDS5A, HAGHL, BMP8A, AC091045.1, OSBPL10, GABRE,
NF1, TULP4, CDHR5, LINC01970, NGRN, ZNF230, ENSG00000257921, TRMT1L, SLC34A3, EHD1, EFCAB6, ZEB1-AS1, SCAMP1, NUMBL, BIRC5, ZNF512B, C20orf144, ZDHHC11, EMILIN2, STAT5B, TST, ENY2, RNU7-18P, ITPRID2, IBA57-DT,
SLC29A1, DNAJA2-DT, RNF220, CHD9, ITIH1, TMEM18-DT, ACTR10, ARHGEF40, UBN2, SNORD48, CDK4, UBXN2B, TBP, RNF103, NBPF12, RPS21, MOB3C, BCL2, HAMP, RAB1A, FMR1, HDHD2, PTK6, MED27, PIK3R4,
FAM228B, ATP8B3, AL161668.4, PURPL, ENSG00000260742, CDK11B, PTRH1, FCRLA, MSC, ACCS, NANP, EXD3, RN7SL160P, ENSG00000235035, AC068724.1, PSEN1, DHDH, CCNG1, RPS4XP16, SYT7, SLC35F5, POLR3G, TEDC2, KCNQ4, VPS13B,
SS18L2, TRAPPC5, ARSA, AGFG1, ENSG00000279069, TGM1, CC2D2B, ENSG00000244255, VBP1, FAM156A, DNAJC9-AS1, ENSG00000245322, SNRPD1, PPP2R2D, SF3B2, ENSG00000233827, FAM168A, ENSG00000228274, SNORD88B, LOC400622, PGC, RFC3, SCMH1, RGS5, GOLGA7,
ASAH2B, ENSG00000258017, SNRNP70, MIRLET7IHG, AC008735.4, SLC37A4, SAP30, AC119403.1, PTDSS2, CSRP1, ENSG00000226856, UBAC2-AS1, SMC6, ENSG00000264070, BMS1, GALE, THAP1, EPS8L3, BAG3, LNX1, SNORA65, TXNIP, WDR54, FAM168B, ELOVL5,
ZBTB35, AL365436.2, TRPM7, PPP4R3A, ENSG00000237298, TSPAN31, AC024592.1, NFKBIZ, GGACT, LOC101928053, ERCC1, ZNF398, AC007250.1, CDR2, FGL1, SNHG7, CSRNP2, POLD1, ZSCAN23, ABHD10, RAI1, UBL7-DT, LOC124900637, FXR2, PTENP1,
SAMHD1, ENSG00000233529, TBC1D1, MRPL55, ARIH1, AL138895.1, ADCY6-DT, AC005391.1, RPL3, CFAP97, ENSG00000282840, HYMAI, CEMP1, LGR5, GPAM, COQ7-DT, MTCL1, TRIM6, ERLIN1, DCAF17, ABHD5, NUFIP2, AC005256.1, CMTM7, HM13-AS1,
CPOX, CRISPLD2, SLC67A1-AS, BEX1, WTAP, LIN52, ADIPOR2, ENSG00000224441, WDR74, ANKRD49, CFAP221, H2AC1, TNC, NDUFAF3, NUDT3, FERMT2, R3HDML-AS1, ENSG00000281741, ENSG00000111780, ARL6IP5, PAEP, NSFL1C, ZBTB44-DT, GOLM2, MAPK8IP3,
RSRC1, AC005387.2, LRRC8C-DT, ENSG00000280014, FN3KRP, PPP1R13B, DDX11L17, MIR4706, CDHR3, ENSG00000269303, NOC2L, AP3S1, MIR4322, ENSG00000231643, ENSG00000268643, GPX4, LAMTOR2, CBFA2T3, CDC42SE1, MGA, ENSG00000145391, ENTPD2, UBA52, KIFC2, XTBD1,
MSH4, AC083862.2, UBE2O, AC114271.1, MYADM, GET3, CNPY3, ANKIB1, PROCA1, SNX18, AC020900.1, POM121C, ENSG00000254692, ENSG00000270299, DTNB, CASP9, MIR27A, PAFAH2, RPL35P5, ENSG00000272994, ENSG00000279619, TMEM45B, LINC03052, ULBP2, HMGB3P22,
NFKB2, NFIA, C20orf204, NPDC1, NSDHL, NOP53, ENSG00000279227, PXMP4, DRC9, ENSG00000227671, IFT54, CD83, LMBRD1, IGDCC3, SPOPL, HSD17B1, ENSG00000260318, THRA, ITGB2, YTHDF3, ELOC, NSMCE1-DT, MICOS10, MS4A13, ZNF329,
ENSG00000245904, ZSCAN10, ENSG00000278324, ARL14EP, FAM135A, ATG2A, ACER2, SERPINA3, PAGE1, TAP2, C15orf61, EEFSEC, RAD51B, EXOC7, CHURC1-FNTB, NCAPG2, DERA, CYP27A1, KRT8P33, GVQW3, WDR11-DT, YTHDF1, FANCL, GDAP1, RALBP1,
TMEM123-DT, UTP14A, LMLN, TMEM37, CPLX2, AC022364.1, CTSA, YIF1A, AC016735.1, HLA-C, KIF3C, TMEM65, RNF213-AS1, FTX, UBE2L6, METTL14-DT, SELENOK, PWWP3A, DTL, ENSG00000230061, SIN3B, MIR3143, MIR17HG, HOMER3, AP003550.1,
AP003396.3, TXNDC16, BBS7-DT, SNHG19, H4C2, GGCT, SUCLG2-DT, ASNS, PSMD6, AC128709.1, KLF10, ARID3B, ENSG00000228917, GPSM3, CIT, NDUFS8, TERT, AC005586.2, AC139149.1, ENSG00000254829, ABHD14A-ACY1, ENSG00000278982, ENSG00000267852, LINC01606, COBLL1,
FANCD2, PROX1-AS1, UBAC1, ARHGAP12, NPTX1, MAPK13, RMND1, COL19A1, AC110769.1, LARGE2, ENSG00000230227, NDOR1, LRFN4, FADS2, ERRFI1, SLC35E4, RBM10, ENSG00000260572, MT1A, ENSG00000275944, SPTLC1, ZNF598, ENSG00000221857, ENSG00000230918, NFYA,
POLR2J4, TSKU, MIR3621, SPON2, ENSG00000278144, RNF213, DOLPP1, MAPKAPK5-AS1, MYH9-DT, BNIP1, MAN2A1, LANCL2, BTRC, LOC100506235, MPC1, RNF2, SYS1, ASPHD2, BTNL12P, DUSP7, DLEU2, ZNF442, DGAT2, LRRC8B, AC005486.1,
NCKAP5L, ARL4C, AC125611.3, RNF168, CHUK, BUD13, ZNF670-ZNF695, RNA5S17, ENSG00000215790, FZD2, TMTC4, MMP17, ENSG00000260093, ENTPD3, HAVCR1, MRPL47, CNIH2, MAGEB2, ENSG00000236269, LINC00624, ENSG00000233836, IFNGR2, ATP6V1G1, ENSG00000265342, ZNF587,
KCNG1, GTSE1-DT, RIN1, VAX2, SCG5, AC005523.2, LANCL1, TRAF3IP2, NTHL1, ACAD10, CD63-AS1, RCC1L, ENSG00000170919, RTEL1, FADD, GTF3C4, SDHD, MIR202HG, MIR101-2, EIF3M, ARPIN, BKGD, LOC124900372, VSIR, ZNF559-ZNF177,
MIR6765, FBXW2, SNHG29, TSPAN4, IDH1-AS1, ABCA3, TTC4, KDM2A, NUCB1, ITFG1, ID2, TMF1, DDX19B, ENSG00000257512, CSNK2A2, ENSG00000238141, SHPK, NPPC, SSR3, PATL2, CKMT2-AS1, AC005618.1, SAPCD1, POLE2, PIK3IP1,
COMMD9, SNORA74A, IFT88, TMEM147, ENSG00000274874, TMEM11-DT, WDR73, MORN5, ENSG00000264834, BHLHE40-AS1, NR2C1, GPANK1, RAB18, CCR10, STUB1, PARVB, ZZZ3, RAB5A, AC025162.1, EFCAB11, CFAP210, ZNF816-ZNF321P, MAGI2, RPAP3, TBX21,
BMERB1, DHX33, ENSG00000267022, KRT12, PRRC1, STRN3, PKP4, VTI1B, ZNF689, BOLA2B, MAFG, TMEM135, TAGAP-AS1, ENSG00000234678, ADORA2B, KCNAB3, G2E3-AS1, HELB, TPP2, KIZ, WDR7, PPFIA4, CDC45, SF3B5, NCDN,
TXNDC11, AC009086.2, CHRNB1, CALM3, ENSG00000230124, SEC22C, PRPF39-DT, ENSG00000237980, OAZ3, PSMG3, TXNL4B, RHOBTB2-AS1, LZTFL1, LINC01391, ENSG00000255606, PALS2, POLR2K, CARD10, DLK2, RPS8, SCRN3, HAUS4, TAOK3, PFDN6, ADGRB3,
ENSG00000282907, CISH, SFXN1, SAP130, ENSG00000258728, PGAP3, ZNF66, KRABD1, PFKFB3-AS1, AL590714.1, EZR, TRAM2, TUBA4A, RPS6KC1, CYP20A1, RNF167, WDR77, ENSG00000264920, RHOH, ELOVL1, CDCA7L, DCLRE1A, ENSG00000283229, RALGDS, PTDSS1,
METTL18, LINC00466, REEP5, CSTF3, UBE4B, KANK1, IBA57, WASH3P, GRWD1, HDHD5-AS1, GBA2, AC112907.1, TIMM8B, GMPPA, DDAH2, SCARNA16, PHLPP1, MIR3928, MAML1, ADAP1, B3GNT2, ARL10, NFKBIA, AC005332.4, RNF34,
DAAM1, TKT, FMC1-LUC7L2, LOC102723701, CNKSR1, CLCN3, SLFN5, EML3, EIF2AK3-DT, AC008403.3, ORMDL1, LOC102724594, PRKG2, DPYD, SULT1A1, ADAM9, ENSG00000266950, CCDC83, PRRT3, ARMC6, SLC39A8, ENSG00000266885, MIR150, DCP1B, UBXN7-AS1,
RRP1B, AL049780.2, SIRAL1, SNORD5, PI4KA, LTBP2, SMAP1, FBXL4, RBM45, LBHD2, LOC124902923, PDZD8, TDRD15, ENSG00000133961, ENSG00000273189, POLD3, SPPL2B, PCDH12, KNSTRN, ENSG00000273259, ERVMER34-1, PCMTD2, IMMP1L, ENSG00000236527, RPP14,
RAP2A, UBA2, FRYL, SDHAF1, RPL15, SPAG7, PLCB3, LINC01098, RNU12, NRIP1, IGF2BP2, LINC00028, ENSG00000280316, OSCP1, ALS2, BPTF, FBXO38, ZNF70, RBM8A, PRDM15, SPMIP6, ZBED6, TAB3, PIGBOS1, MIX23,
FAM13A, AL078587.1, MIR6835, DNAH14, NUP133, CD68, SLC35F6, POLR2E, CDK9, ENSG00000224647, RNF144B, ENSG00000241146, LRRC37B, PDE2A-AS1, MVK, AP000350.5, PRAME-AS, HCG20, ENSG00000255292, AKAP5, AC138466.1, DCPS, KLHDC4, RPS17, NACC1,
F12, SMOX, CCDC66, CMTM1, CHMP2A, AL137856.1, EFNB1, TRIM28, API5, ZMAT3, AC004854.2, TRAF3, ENSG00000279259, EDRF1, SPCS3-AS1, MPP1, ERICH6, CLPTM1, NFATC4, C3orf62, CRYGC, AP000692.2, ENSG00000256966, TIMM50, TBX1,
MARCHF2, PPP1R9B, AC074050.4, DNAJC5, R3HDM2, PI4KB, CCDC183, TMEM9, DNASE1L1, LINC02716, AC092720.1, ZNF695, ZNF155, ZNF773, ENSG00000268361, ADM5, INTS6, HLA-E, BEND6, ENSG00000238166, GALK2, PRPF6, GRK5, AC125494.1, LEPR,
ARHGAP42-AS1, TMEM234, ENSG00000259984, ENSG00000206145, KLHL5, PPIL1, RNF217, MTRR, DYNC1LI2-DT, ENSG00000213888, SPG11, ATP5MC3, PTGR3, PTGS1, GSTT4, KIF18A, ENOPH1, TUBB1, MSL2, CCNF, TMEM88, SRARP, SNAPIN, AC025048.1, PEX12,
EPB41, DHX34, FKBP9, VPS11, TMC4, ENSG00000244313, ATP5MC1, RAD9B, TRIM52, POGLUT1, ZNF512, ENSG00000249359, ENSG00000260475, CYP2U1, INHA, C1orf74, ATP6V1F, ADCK1, GPX1, LINC02777, LINC02609, AC006504.7, CR559946.1, DANCR, CSAG4,
AC021422.1, NBPF26, MAF, ARHGEF6, SLC5A2, CPSF1, SGPP1, ITSN1, CGRRF1, ENSG00000148362, GNB1, NOL7, GDF9, FAM78A, PSAT1, ZKSCAN2, SLC38A9, MIR1915, CCT2, RFX1, FSBP, TMEM230, ENSG00000269148, SPTLC2, LARS1,
AZIN1, SNHG26, SLC10A3, SOCS4, ZNF518B, KRABD5, GSPT2, ERAL1, MPPE1, CTSD, SUPT3H, B9D1, UQCC3, EIF4E, HSP90AB1, NXN, AC126763.1, GBGT1, HMGB1, BTBD10, SPACA5, SLC49A3, KCNF1, COBL, FIRRE,
ASB6, ANKRD17-DT, BBC3, PPFIBP2, UNC119B, XNDC1N, PDCD6, ENSG00000279504, AC245884.1, GALM, AP006621.1, YBEY, U62317.1, PIM3, AL109933.1, ENSG00000268186, ITPRIPL1, ENSG00000275468, WDFY3, HMGCL, SHPRH, ENSG00000260219, AC016737.2, BRIP1, FYTTD1,
AC116913.1, TMEM69, MAN2A2, ADGRD1, SPHK2, CXCL1, LACTB2, IQCK, TEX14, ERH, AC025575.2, TTC1, BLZF1, VILL, KCNK5, SET, PYGM, PANK1-AS1, EEF2, VCL, ZBED5, ANKEF1, PRKCI, ENSG00000268797, TMEM147-AS1,
AC023906.3, MCM3AP, MTSS2, C17orf100, HPRT1, PITPNM2, GLTP, SMIM20, MIR1238, CHST14, MCM4, ATAT1, TBC1D22B, TTC39A, ADARB1, NOXO1, ENSG00000279988, ENSG00000267385, ZCCHC10, NPHP3-AS1, GOLGA3, AC005324.5, ENSG00000283635, EVA1B, AL158151.3,
UGT2B10, DCP1A, ENSG00000253603, FAM241B, SEPTIN7-DT, GADD45B, SRD5A1, AC120498.9, PAPSS1, YAP1, FAM161B, RNF217-AS1, MIR3142HG, C12orf76, CRYBG1, NFE2L1-DT, APOH, CRIP2, REDIC1, PTPN3, PMEL, ENSG00000196605, DXO, MYRIP, MDH2,
ENSG00000213904, IL17RD, NASP, HASPIN, PCSK7, TPI1, ASAP2, ILF2, PHF2, AGPS, SEMA7A, ALG3, BRCA1, ZNF112, MLEC, SGCB, ARHGEF16, ISY1, ZNF555, ZBTB40, PURA, AC105020.6, AKIRIN1, TMPRSS3, ENSG00000259349,
MCM2, H2AC6, ENSG00000278922, SLC39A4, AC009961.1, S100A14, YIF1B, PIGP, RNU6-1, AC004466.2, AC137834.2, WT1-AS, H2BC14, ENSG00000280554, TANGO2, ENSG00000262434, CREB3L2, POLE4, RPS11, CHKA, CPNE1, LIG1, GK5, PLGRKT, CAPRIN1,
AC084211.1, NHLRC3, ENSG00000224680, ENSG00000226465, SIN3A, GRK3-AS1, GINS1, ECE2, AC022509.4, GSAP, ENSG00000271361, MIR4641, ENSG00000242242, IFT52, ZNF225, GLB1, BRCA2, SEMA4B, CALR3, BUD13-DT, PRKAB1-AS1, AL138995.1, GPR180, YARS1, PTPRJ,
GMNC, HOXB3, RPS28, CGNL1, ATAD2, CSF1, CBFB, METTL25B, ARHGAP31-AS1, PGRMC1, HSP90AA1, JUND, AC137590.2, GLB1L, SPEF1, STK4-DT, MESP1, TRMU, MVP, ENSG00000267740, SERPINB6, INPP5F, ENSG00000258082, MANBAL, MED13,
COMTD1, LIPT1, ABCA2, H4C16, ENSG00000224505, ENSG00000227685, FRG1, XPNPEP2, ZNF853, ENSG00000262903, GCHFR, SNORD51, ENSG00000260521, TSPYL1, MAOB, YLPM1, CYB561, ZNF20, AC009133.2, ATP5PO, CFDP1, ENSG00000229539, ZNF345, CCS, TLCD1,
ENSG00000259319, LOC101928525, ENSG00000282206, FBXO5, MEIS3, YAF2, ZDHHC9, GCSAML, YPEL3-DT, RB1, CIDEB, TMEM222, LOC124904522, AC027307.3, ENSG00000232098, AP5S1, CIMIP2C, RPL41, FBRSL1, ARID3A, TROAP, JAML, TTC13, ARF6, CIRBP,
SHISA5, ENSG00000247844, SCAP, GALNT11, QARS1, TAF4, ZNF354B, SYP, GCC2, LINC01270, PRUNE1, EIF2B4, SLC38A11, C14orf39, CGREF1, RBL2, MBLAC2, BAG4, EBNA1BP2, ZFP30, FOXA3, ZSCAN16, CDKN2D, CHCHD10, TCERG1,
EPC2, BCAP31, ENSG00000230185, BUB1B, AC011491.3, DNAH10, UTP23, RUNDC1, CTNNA2, RAB11FIP1, VESTAR, THBS4, VPS4B, ARHGEF10, IFI16, GFPT1, ZNF587B, PADI4, SELENOP, AC020922.4, ENSG00000261002, AK3, TSC1, NECAB2, ERCC6,
TG, WNT9B, COPB2, RAC1, UHMK1, ENSG00000231584, ZNF280A, EIF2S3, LINC01585, AC243585.2, CCN2, ENSG00000283224, REV1, IL4I1, PDLIM7, ENSG00000227038, POLM, KLF2, IFT57, ENSG00000271857, AC079305.1, CDK19, MLX, KMT2E, ZNF407,
SNCG, Metazoa_SRP, SNORA70, SPRED1, LAMTOR1, WDR11, AC005789.1, METTL21A, CELF2, UBL5, ZNF358, PPIG, SLC45A4, TBC1D20, LYZ, PANX2, IGFALS, TCAIM, TBC1D30, ZDHHC20, MAPRE1, PXYLP1, AC100797.1, EMSY, GPR137B,
ECPAS, BAG1, LYSET, CREBRF, LOC389602, LRRC46, NUP88, SMOC1, ZER1, ENSG00000257052, SMARCAD1-DT, NUP107, AL512604.3, ICA1, TBC1D16, CCPG1, MLH3, ZSCAN30, GDPGP1, BMS1P4-AGAP5, PCBP1, RNU6ATAC32P, C1orf53, GPER1, USP34-DT,
SERP1, PCDH9, NRN1, OPRL1, ZMPSTE24, DUS4L, AC087752.3, ENSG00000228043, USP27X, UCKL1, OSMR, ENSG00000233203, DBR1, HSD3B7, FAM89B, ENSG00000271616, LACTB2-AS1, COX7C, SNORD30, LINC00612, CORO2A, ATP5F1C, ZNF620, VPS50, AL132712.2,
PCNA, TP53, ZNF280B, ENSG00000279119, NIF3L1, AC009955.3, PRKN, MIR5191, KIAA1586, CREM, FBXO4, AC012368.1, ENSG00000246250, VPS13C, TENT4A, GPRC5D-AS1, RN7SL2, HEXA, ENSG00000231802, MIRLET7F1, BIVM, OMA1, ENSG00000205622, CFAP74, ZBTB20-AS4,
ARG1, PDLIM4, ENSG00000228816, FLVCR2, ENSG00000270808, TUBA1C, IQCH, ABHD11, SRRM2, MIR33B, NHSL1, HS3ST3A1, MARCHF7, TH2LCRR, RHOBTB2, WDR88, PSMB6, ENSG00000249740, AL358933.1, LAMTOR3, CHILL1, HEATR5A-DT, TRAF3IP2-AS1, SLC35E3, CAP2,
NPTXR, VKORC1L1, ENSG00000279520, AL162386.2, BMPER, SLC25A16, MAP2K5, AL021707.1, GRIN2C, NFKB1, SDCBP2-AS1, ZNF2, UROC1, TACC3, EPIC1, TBX20, MIR6893, PTPRM, CCNB1, ENSG00000233008, DRC3, ANKS4B, PTGES2, NDUFAF4, MSRB1,
COX7A2L, AL357078.1, CHST11, TTC41P, ZCRB1, ENSG00000235042, ZSCAN31, EHD2, RPPH1, VIL1, SMPDL3B, SNORD36A, POMGNT1, TMEM14C, LOC124904634, AAMP, EGLN2, COL9A3, ATP5MJ, NSL1, CYB561D1, ZDHHC17, ARSI, DLK1, TET2,
SLX4, WASHC4, H3C6, TSPOAP1-AS1, MIR6846, RNF115, POC1A, MED1, SMARCC2, ARIH2OS, PPM1K-DT, AC025423.1, ENSG00000231187, IL6ST-DT, AL358613.2, PSMD4, GPR19, RENBP, SERHL2, ZNF215, COX15, MINDY3, CPED1, LMF1, NEMP2-DT,
PLK4, MAGEC1, AC019131.1, RASGRP4, CUEDC2, ZNF214, F2, ENSG00000272556, ENSG00000258285, XRCC3, SYT8, PSMB4, NALF1, SLC30A6, THRB, CMTM4, ESPL1, OBSL1, ENSG00000262879, TM2D3, AC069185.1, AL109614.1, CPB2, SH2D6, ALDH1L2,
SH2D5, AL590787.1, HTR7P1, ENSG00000268279, TMEM151A, S1PR1, LRRIQ3, PVT1, ANK1, AC005280.1, ENSG00000270876, FIBP, LINC00857, TYW5, RAB11FIP3, ENSG00000245059, ZNF839, RSU1, AC013726.1, ACP2, ZNF790, ENSG00000280239, ZNF346, ANAPC15, VIRMA,
MIR7974, AP001453.1, NTMT1, AP006623.1, WDR33, ACOT8, RNU6-2, SUPT4H1, LURAP1L, ENSG00000245261, APOA2, AC005954.2, AC109460.1, TCEANC2, ENSG00000279579, TIA1, RASGRF1, ENSG00000278966, FBXO42, BEX3, TMEM106C, DLX2, AC008897.2, HMGB1P5, CRYZL2P-SEC16B,
CCDC120, DYNC1LI2, ROCK1P1, ENSG00000260874, DCAF12, GLI4, ROM1, PSMD12, RASIP1, CALCOCO2, LIX1L-AS1, SP5, ZNF76, AL353771.1, USP10, RPL23, DNM1, MIR4726, LARP4B-DT, FGFR1OP2, DMTF1, LSG1, CPEB1, E2F1, VPS4A,
ENSG00000275693, RTN2, ODR4, RBBP8, ENSG00000272146, MAN1B1-DT, PPM1E, MTX2, APTX, IGHMBP2, TMEM223, CARD9, UNC45A, CACNB3, LMTK1, LENG8-AS1, NPHS1, ENSG00000263627, PLCB2, AC138811.1, FCHO1, PRR22, HOOK2, ENSG00000279407, LYSMD3,
SREBF1, OBSCN, TAF11, PJA1, ABTB1, EBLN3P, CCT6A, GUK1, UBA1, RPS6KA4, ENSG00000283299, MTREX, ENSG00000228404, AVPR1B-DT, UBLCP1, SART1, HNRNPH2, SNRNP35, SAP30L, DGCR8, CAMKK2, MIR548XHG, ENSG00000228835, MAPRE3, ENSG00000197943,
POMK, CEP76, SNORD1B, LLPH, ENSG00000248925, ARHGAP21, PHLDB3, FAM110A, SNN, PPAN-P2RY11, DNAJB14, LINC01446, ENSG00000261485, HPS3, LEPROT, DRAM1, ENSG00000266304, ENSG00000272192, LINC01503, TBC1D14, MOSPD2, NME2, TPTEP1, RCAN1, DESI1,
CCDC110, FARP2, AURKA, AP000894.4, GLMP, MRPL48, TRIM24, ISYNA1, CROCCP2, SNHG3, ZC3H4, RNU6ATAC, SNTB2, ACTG1, ENSG00000225513, DHRS4-AS1, ANKRD36C, ENSG00000279809, FANCA, ENSG00000197912, GMFB, SKAP2, CSPG5, AFG2A, VWA7,
LOC127814295, ENSG00000261420, ZDHHC24, ENSG00000260233, TMEM53, DNAJC22, ZNF200, ELF3, ENSG00000232912, GATA3-AS1, USP34, TRAPPC12, SNAPC5, APRT, USP48, ENSG00000280233, C6orf89, ENSG00000206549, CSMD1, TSLIG3C, ENSG00000232987, CBR3-AS1, LOC105379109, YOD1, B3GALNT1,
ACTR1A, CTU2, AC245140.2, AC068790.5, SAFB2, TLE3, HNMT, SLC25A53, GASK1B, IL9RP4, SHLD1, CD81, SNORA63, RRAGD, STK32B, THRAP3, ENSG00000231793, MYO19, RRM2, SRC, TMEM70, HNF1A, ARHGEF25, SNX15, QKI,
ACKR5, IRF2-DT, PSMD10, BTG4, AC006449.6, NRN1L, AHNAK, SNORD69, PITPNB, PRRC2B, MTERF3, BLTP2, TPK1, DNAAF11, ABCC3, FOXN3-AS1, GLCE, ETFA, GALC, BMAL2, HMGCS1, SUDS3, EIF4G1, TMEM134, MORF4L1,
IL13RA1, SLC29A4, PRKCZ-DT, GIT2, HAT1, LNPK, IFT81, SETD1B, PAK2, ENSG00000261220, CYSTM1, IRAK1BP1, KCNJ4, ENSG00000260156, CDH16, ENSG00000267110, DRG2, BBS9, MARCHF9, DOCK1, SLC19A1, TRIM68, AC068473.5, SNORA80E, HDDC2,
RUVBL1, VPS13D, EIF3E, RAB27A, ENSG00000255949, AC004233.2, AL352984.1, ADNP2, ZBTB37, TAF1A-AS1, LOC124904631, SPAG4, HMGB3, ZNF224, RNU11, DNAJB12, ETFDH, DHX29, BATF2, ARFGEF1, MORN3, H2BC15, BACE1, PRPS2, SNF8,
MAPK3, MIR5707, MIR3913-1, CYP51A1, RNU1-2, FUNDC2, INO80, ENSG00000272455, CAPN2, DDIT4-AS1, AFG2B, FAM86B2, MEF2C-AS1, PDLIM3, ZMYM4, RFC5, ENSG00000273171, SRP68, SAPCD2, NOP14, HPCA, ESR2, TRAM1, GPC5, ICE2,
CCDC107, NSUN4, C22orf39, IFI6, PDK1, CATSPERG, AZGP1P1, AL161772.1, AL139288.1, ENSG00000249345, RNF145, LINC02139, GDI1, ADD1, TMEM87A, NUP43, LMTK2, SLC22A15, TAF1A, CD163L1, EXOC3L4, GATA2, SNORD4A, RAB6B, ITGA1,
AF213884.3, AL161937.1, EEF2K, LINC02043, UBL3, CPTP, HARBI1, LOC124903931, SMAGP, GABPB1, RPUSD3, AL590235.1, CYP4F36P, NCOA6, ACSM1, LOC124900305, NLRP12, TXNL1, ENSG00000258539, AC104232.2, EPC1-AS1, TSNAXIP1, ZNF337, MEAK7, AC003102.1,
FBXL8, PEBP1, SFR1, SACK1G, PARP3, FTL, LOC101929698, HMGN2, COPG1, AC079610.1, PCGF1, ENSG00000245768, TLK2, SLC60A2-DT, ENSG00000236773, NR2F1-AS1, ARPC5, ARHGEF12, CLYBL, ARPC3, GPS2, LPCAT2, RAP1GDS1, TRPM4, NLRP7,
POLA2, CUX1, DHFR, TEN1, AC005339.1, ENSG00000271099, PCNP, ENSG00000228015, ZNF251, RAB5C, DOC2B, SNX21, DEFB133, ENSG00000279925, DDX55, BHMT2, PLEKHN1, ENSG00000237351, AC012358.3, MEMO1P4, HRAS, BRF2, USP31, MIR132, BICD1,
FNIP1, LOC124904613, CDKN2AIP, HIVEP3, MTA2, CHRNA5, PRMT9, ZNF665, LINC00662, TRIM62, DOC2A, HNRNPU, SNRPN, HM13-IT1, AUNIP, FBXO7, PLOD2, PTGER1, CEP43, RNA5SP18, BTN2A2, MCAT, BATF3, HSPE1, FSAF1,
EEF1D, ENSG00000272410, LINC01818, SLC27A5, RCOR1, ENSG00000282728, BST2, STEAP1, ERCC4, OTUB2, HMX3, LONP1, HSD17B12, ODAD4, MRPL50, FXR1, RAMP1, GATD1-DT, DCTN5, OTUD5, NCEH1, PNPLA1, ENSG00000283196, EHMT1, AL137802.1,
AC114488.3, MIDN, C3, RPS25, ETFBKMT, PSMC4, NRARP, CCDC47, SNORD13, ANXA11, EML4, ENSG00000227492, PPA1, STXBP6, LINC01431, CDC50A, REPIN1-AS1, TUBA8, MYL6B, SLC16A10, DPY19L2P2, FAM217B, RAP1A, GLA, TSLIG3B,
DEF8, FAM120AOS, SEC23A-AS1, MICB, ENSG00000250651, SAXO2, COG8, BRD7, C16orf95-DT, SLC12A2, FGFRL1, ENSG00000231881, AC004148.1, HSPD1, INTS5, LOC101928796, AL354861.3, CIPC, ENSG00000272195, SNORA5A, RNVU1-28, AC092119.3, POLG-DT, AC133919.2, DLG1
